Phenotype: decreased protein localization to cell division site
Species: Schizosaccharomyces pombe
Database: PomBase single-locus phenotype annotations
Description: A cellular process phenotype observed in the vegetative growth phase of the life cycle in which the localization of a protein to the site of cell division is decreased.
Identifier: FYPO:0002869
Synonyms: decreased protein localisation to cell division site; decreased protein localization to cell division site during vegetative growth; reduced protein localization to cell division site
Parent terms: is a abnormal protein localization to cell division site
Child terms with annotated genes: decreased protein localization to cleavage furrow (3); decreased protein localization to cell division site, with protein mislocalized to cytoplasm (8)

Genes whose perturbation gives this phenotype (25):
- chr4 (SEL1/TPR repeat protein1, 3-beta-glucan synthase regulatory factor Chf3/Chr4): cfh3+ (wild_type, Overexpression, microscopy) PMID:22905165
- its3 (1-phosphatidylinositol-4-phosphate 5-kinase): its3-1 (amino_acid_mutation, Not assayed or wild type, microscopy) PMID:29975157
- ghs2 (glucosidase): ghs2-F449L (amino_acid_mutation, Not assayed or wild type, cell growth assay) PMID:42786154
- sec1 (SNARE-binding protein Sec1): sec1-M2 (unknown, Not assayed or wild type, microscopy) PMID:41144523
- myo52 (myosin type V): myo52delta (deletion, microscopy) PMID:16421926
- nod1 (protein Nod1): nod1delta (deletion, microscopy) PMID:23966468
- etd1 (Spg1-binding protein Etd1): etd1+ (wild_type, Knockdown, microscopy) PMID:15933715
- rng10 (protein Rng10): rng10(751-1038) (partial_amino_acid_deletion, Not assayed or wild type, microscopy) PMID:27385337; rng10(201-1038) (partial_amino_acid_deletion, Not assayed or wild type, microscopy) PMID:27385337; rng10delta (deletion, microscopy) PMID:41144523; 5 more
- sec8 (exocyst complex subunit Exo4): sec8-1 (partial_amino_acid_deletion, Not assayed or wild type, microscopy) PMID:27898700
- gef1 (RhoGEF for Cdc42 (Gef1)): gef1delta (deletion, microscopy) PMID:31719163
- cdc8 (tropomyosin): cdc8-E104A (amino_acid_mutation, Not assayed or wild type, microscopy) PMID:28410370
- sbg1 (actinomyosin ring linker protein Sbg1): sbg1-3 (amino_acid_mutation, Not assayed or wild type, microscopy) PMID:34910579
- cdc42 (Rho family GTPase Cdc42): cdc42-G12V (amino_acid_mutation, Not assayed or wild type, microscopy) PMID:37039135
- cdc15 (F-BAR domain protein Cdc15): cdc15-140 (unknown, Not assayed or wild type, microscopy) PMID:22905165; cdc15-22 (amino_acid_deletion_and_mutation, Not assayed or wild type, microscopy) PMID:40114852
- smi1 (beta-glucan synthase adaptor protein Smi1): smi1-1 (amino_acid_mutation, Not assayed or wild type, microscopy) PMID:34910579
- trs120 (TRAPP complex subunit Trs120): trs120-ts1 (amino_acid_mutation, Not assayed or wild type, microscopy) PMID:41144523; trs120-M1 (nucleotide_mutation, Not assayed or wild type, microscopy) PMID:27082518
- rga7 (Rho-type GTPase-activating protein Rga7): rga7(1-320)-PIP2 (amino_acid_deletion_and_mutation, Knockdown, microscopy) PMID:30840879; rga7delta (deletion, microscopy) PMID:41144523; rga7delta (deletion, microscopy) PMID:27385337
- rgf3 (RhoGEF for Rho1, Rgf3): rgf3+ (wild_type, Knockdown, microscopy) PMID:25473118
- gef2 (RhoGEF Gef2): gef2delta (deletion, microscopy) PMID:23966468
- ppb1 (calcium-dependent serine/threonine protein phosphatase calcineurin catalytic subunit Ppb1): ppb1delta (deletion, microscopy) PMID:23956092
- blt1 (ubiquitin domain-like protein Blt1): blt1delta (deletion, microscopy) PMID:24790095
- art1 (arrestin-related substrate adaptor for RhoGEF, Art1): art1delta (deletion, microscopy) PMID:25473118
- ppk11 (PAK-like kinase Ppk11): ppk11-kd (amino_acid_mutation, Not assayed or wild type, microscopy) PMID:20826805; ppk11-delta8 (partial_amino_acid_deletion, Not assayed or wild type, microscopy) PMID:20826805; ppk11-WDF/AAA (amino_acid_mutation, Not assayed or wild type, microscopy) PMID:20826805; 1 more
- cnb1 (calcineurin regulatory subunit B): cnb1delta (deletion, microscopy) PMID:23956092
- cdc12 (cytokinetic formin Cdc12): cdc12-ts (unknown, Not assayed or wild type, microscopy) PMID:20434336; cdc12-4A (amino_acid_mutation, Not assayed or wild type, microscopy) PMID:24115772

Further genes annotated to more specific terms (6):
- bgs1 (primary septum and spore wall linear 1,3-beta-glucan synthase catalytic subunit Bgs1)
- pos1 (protein Pos1)
- orb6 (serine/threonine protein kinase Orb6)
- spa2 (GTPase-activating protein)
- bgs3 (cell wall 1,3-beta-glucan synthase catalytic subunit Bgs3)
- sec3 (exocyst complex subunit Sec3)
